Organism: Mus musculus
Source: MSigDB 2026.2.Mm, GO molecular function

Members (105):
Ano1, Ano10, Ano2, Ano4, Ano5, Ano6, Ano7, Ano8, Ano9, Apol10a, Apol10b, Apol11a, Apol11b, Apol7a, Apol7b, Apol7c, Apol7e, Apol8, Apol9a, Apol9b, Aqp6, Best1, Best2, Best3, Bsnd,
Cftr, Chgb, Chrm5, Clca1, Clca2, Clca3a1, Clca3a2, Clca3b, Clca4a, Clca4b, Clcc1, Clcn1, Clcn2, Clcn3, Clcn4, Clcn5, Clcn6, Clcn7, Clcnka, Clcnkb, Clic1, Clic3, Clic4, Clic5, Clic6,
Gabra1, Gabra2, Gabra3, Gabra5, Gabra6, Gabrb1, Gabrb2, Gabrb3, Gabrd, Gabre, Gabrg2, Gabrg3, Gabrp, Gabrq, Gabrr1, Gabrr2, Gabrr3, Glra1, Glra2, Glra3, Glra4, Glrb, Gpr89, Lrrc8a, Lrrc8b,
Lrrc8c, Lrrc8d, Lrrc8e, Mcoln1, Mcoln3, Mfsd8, Nmur2, Oca2, P2rx5, Pacc1, Panx1, Slc17a3, Slc17a6, Slc17a7, Slc17a8, Slc1a1, Slc1a4, Slc1a7, Slc26a11, Slc26a7, Slc26a8, Slc26a9, Tmc4, Tmem87a, Ttyh1,
Ttyh2, Ttyh3, Vdac1, Vdac2, Vdac3

Gene list: GOMF_MONOATOMIC_ANION_CHANNEL_ACTIVITY
monoatomic anion channel activity
Exact source: GO:0005253
